# MYNN (myoneurin)

Organism: Homo sapiens
Source: ChEA3, ARCHS4 co-expression library
Content: the 300 genes whose expression follows the factor's most closely across public RNA-seq samples

Co-expressed genes (300):
CSNK1A1, MIER1, PRKCSH, MINK1, MRPL42, GNB1, NUCB1, TIMM17A, BAG6, PSMA3, ATXN7L3, CIC, TMEM259, NACC1, NELFB, EIF4E, DNAJC5, GRINA, PRKACA, ZC3H7B, PPP1R12C, PPP1R9B, U2AF2, TAOK2, CAPNS1,
CHMP4B, KRT18P7, UPF1, GNAI2, ZMIZ2, SKP1, PIP5K1C, ATN1, INPPL1, CSNK1G2, CDC42BPB, TLE5, BTBD2, GNB2, SDF4, DNM2, SNRNP70, SRP9, SCAF1, AKT1, CENPB, INTS1, MLLT1, MAP2K2, OSTC,
ABHD17A, HNRNPUL1, ATP6V0C, DVL1, PRR12, ARF3, DCAF13, CALM3, ZFAND3, AEBP2, NFE2L1, NCOR2, PPP6R1, HNRNPUL2, SRSF3, LASP1, LAMP1, FBXL19, PRRC2A, TRAF7, UBA6, GSK3A, CNBP, CD81, AK6,
ERF, MAP7D1, CLSTN1, MORF4L1, FBRS, ARHGDIA, EPN1, MOGS, EEF1E1, MGAT4B, LSM12, SBF1, PBX2, TXNL1, PRDX3, STRN4, PTPA, CAPZA2, CTDNEP1, SH3GL1, SKI, PFKL, OGFR, TNRC18, SUMO1,
HSPE1-MOB4, INF2, PKN1, UBE2V2, TRIM8, SREBF2, ADD1, SKIL, PSMA2, ABHD13, PNPLA6, MMADHC, SCRIB, TBL1XR1, MRPL47, PABPN1, DNAJB2, PLXNB2, GIT1, ABR, DCUN1D1, H3-3B, SLC38A10, REXO1, MRPL50,
BCAS2, PLEKHM2, CLCN7, OR10AK1P, SRP19, PNRC2, DAB2IP, MPRIP, FBRSL1, ZDHHC8, PSMA1, TAF9, MRPL39, EIF2S1, OSBPL9, MTA1, ANAPC13, LIN7C, PSMC2, PTPN23, AP2A1, TVP23B, TLN1, ZNF865, MARK2,
ITPK1, LZTS2, LSM14B, ARL8A, MYH9, KLF16, DYNLL2, SELENON, BCLAF1, MAPK8IP3, SORBS3, ANAPC10, PSMA6, TFE3, GLYR1, CARM1, SYMPK, PHC2, UBE2N, ZNF358, LENG8, FLII, ANAPC2, RAB11B, RIOK2,
DCAF15, EIF3M, INO80E, PTMS, AP3D1, SAR1B, GANAB, KIAA0930, NEURL4, TBC1D9B, PSMA4, CD151, ZNF598, GIPC1, SMIM15, KIF1C, RXRA, CLUH, CCT8, BAG4, RAB5C, RO60, SEPTIN9, ASF1A, PLCG1,
PCNX3, CEP170B, APP, MAPK1IP1L, MEGF8, ARHGEF11, ZYX, VTA1, NDST1, SUPT6H, SRSF6, VBP1, MYO9B, CCNC, BZW1, WDTC1, UBA1, SF1, AP1B1, PGAP6, MAP3K11, PPP1CB, TRMT10C, HDGF, RAPGEF1,
ARFGAP1, RAB18, RRP15, SRSF10, RAMAC, CPSF1, DNAJA1, CAPN1, CHD3, SF3A2, RPS6KA4, PCNP, RAB11FIP3, TMEM209, COPS8, GSKIP, TTYH3, AGPAT1, SRRM2, SBNO2, WIZ, OSER1, DDX47, PRPF19, HNRNPL,
MYO18A, CAPN15, TRIM28, PLCB3, GAK, GAA, ZCCHC10, PITPNM1, SZRD1, CIZ1, PSMC6, GATAD2A, ZBTB7B, SSBP4, EHBP1L1, SCYL1, TXNDC9, HNRNPUL2-BSCL2, SDHD, SART1, WBP2, AP2A2, ERGIC2, PPDPF, DGKZ,
ARAP1, FSCN1, MXD4, PIK3R2, NIBAN2, MOB4, TMEM63B, LRP10, ACAP3, TOMM5, TMX1, COPS3, ACIN1, NLGN2, ABT1, RAB35, THUMPD1, ATP1A1, LMF2, SIRPA, ZNF512B, NOP9, ERGIC1, ARHGEF2, DAZAP1
